# Variola virus hypothetical protein (gene: N1L)

Organism: Homo sapiens
Source: Enrichr library Virus-Host PPI P-HIPSTer 2020
Set type: human proteins that interact, or are predicted to interact, with a virus or viral protein
Resource: http://phipster.org/

Genes (47):
- APLP1 (amyloid beta precursor like protein 1)
- APP (amyloid beta precursor protein)
- ARRB2 (arrestin beta 2)
- BAG3 (BAG cochaperone 3)
- BRCA1 (BRCA1 DNA repair associated)
- BTAF1 (B-TFIID TATA-box binding protein associated factor 1)
- DDX1 (DEAD-box helicase 1)
- DDX17 (DEAD-box helicase 17)
- DDX20 (DEAD-box helicase 20)
- DDX21 (DExD-box helicase 21)
- DDX23 (DEAD-box helicase 23)
- DDX27 (DEAD-box helicase 27)
- DDX28 (DEAD-box helicase 28)
- DDX3X (DEAD-box helicase 3 X-linked)
- DDX41 (DEAD-box helicase 41)
- DDX42 (DEAD-box helicase 42)
- DDX47 (DEAD-box helicase 47)
- DDX5 (DEAD-box helicase 5)
- DDX50 (DExD-box helicase 50)
- DDX59 (DEAD-box helicase 59)
- DDX6 (DEAD-box helicase 6)
- DHX9 (DExH-box helicase 9)
- EGFR (epidermal growth factor receptor)
- EIF4A1 (eukaryotic translation initiation factor 4A1)
- EIF4A3 (eukaryotic translation initiation factor 4A3)
- ELAVL1 (ELAV like RNA binding protein 1)
- EP300 (EP300 lysine acetyltransferase)
- ERCC6 (ERCC excision repair 6, chromatin remodeling factor)
- ESR1 (estrogen receptor 1)
- FN1 (fibronectin 1)
- GRB2 (growth factor receptor bound protein 2)
- HNRNPM (heterogeneous nuclear ribonucleoprotein M)
- HNRNPR (heterogeneous nuclear ribonucleoprotein R)
- HSPA8 (heat shock protein family A (Hsp70) member 8)
- MAGOH (mago homolog, exon junction complex subunit)
- NUCLEOLIN (nucleolin multifunctional protein)
- PSMD4 (proteasome 26S subunit ubiquitin receptor, non-ATPase 4)
- RAD23B (RAD23 nucleotide excision repair protein B)
- SMARCA4 (SWI/SNF related BAF chromatin remodeling complex subunit ATPase 4)
- SMARCA5 (SNF2 related chromatin remodeling ATPase 5)
- STAT1 (signal transducer and activator of transcription 1)
- UBC (ubiquitin C)
- UBD (ubiquitin like modifier D)
- VCP (valosin containing protein)
- YWHAG (tyrosine 3-monooxygenase/tryptophan 5-monooxygenase activation protein gamma)
- YWHAQ (tyrosine 3-monooxygenase/tryptophan 5-monooxygenase activation protein theta)
- YWHAZ (tyrosine 3-monooxygenase/tryptophan 5-monooxygenase activation protein zeta)
